Organism: Dictyostelium discoideum
Source: Gene Ontology annotations
Aspect: cellular component
Evidence codes: IBA biological aspect of ancestor

Genes annotated directly (1):
- ilvB (2-hydroxyphytanoyl-CoA lyase): part of, IBA

GO term: acetolactate synthase complex
A dimeric (a large and a small chain) or tetrameric (two large and two small chains) enzyme complex. Catalyzes the formation of acetolactate from pyruvate.
Identifier: GO:0005948
Synonyms: acetohydroxyacid synthase complex
Parent terms: is a transferase complex; part of cytoplasm
